# glycolipid catabolic process

Organism: Mus musculus
Source: Gene Ontology annotations
Aspect: biological process
Evidence codes: IEA electronic annotation; ISO sequence orthology; ISS sequence or structural similarity

The chemical reactions and pathways resulting in the breakdown of glycolipid, a class of 1,2-di-O-acylglycerols joined at oxygen 3 by a glycosidic linkage to a carbohydrate part (usually a mono-, di- or tri-saccharide).

Genes annotated directly (1):
- Naga (N-acetyl galactosaminidase, alpha): involved in, ISS; IEA; ISO

Further genes annotated to more specific terms (16):
- Arsa (arylsulfatase A)
- Galc (galactosylceramidase)
- Gba1 (glucosylceramidase beta 1)
- Gba2 (glucosidase beta 2)
- Gla (galactosidase, alpha)
- Glb1 (galactosidase, beta 1)
- Gm2a (GM2 ganglioside activator protein)
- Hexa (hexosaminidase A)
- Hexb (hexosaminidase B)
- Lct (lactase)
- Neu1 (neuraminidase 1)
- Neu2 (neuraminidase 2)
- Neu3 (neuraminidase 3)
- Neu4 (sialidase 4)
- Pnliprp2 (pancreatic lipase-related protein 2)
- Psap (prosaposin)

Identifier: GO:0019377
Synonyms: glycolipid breakdown; glycolipid catabolism; glycolipid degradation
Parent terms: is a glycolipid metabolic process; is a lipid catabolic process; is a carbohydrate derivative catabolic process
Child terms with annotated genes: galactolipid catabolic process (3); glycosphingolipid catabolic process (15)
